# KCL-22

Organism: Homo sapiens
Source: Harmonizome dataset COSMIC Cell Line Gene Mutation Profiles
Set type: cell line
Association: gene-cell line associations by mutation of gene in cell line
Measurement: gene mutation by data aggregation

A Philadelphia chromosome-positive cell line established from peripheral blood of a patient with chronic myelogenous leukemia in blast crisis. (BRENDA Tissue and Enzyme Source Ontology, BTO_0004137)

Genes (2644):
A1BG, A1CF, A4GALT, AARS1, ABCA10, ABCA2, ABCA3, ABCA7, ABCC11, ABCC3, ABCC6, ABCC8, ABCD4, ABHD11, ABHD17A, ABHD8, ABI2, ABI3BP, ABL1, ACACA, ACADSB, ACBD3, ACBD4, ACIN1, ACOT4,
ACOXL, ACSM2A, ACSM2B, ACSM3, ACTB, ACTG1, ACTG2, ACTN4, ACTR2, ACY1, ADAM12, ADAM15, ADAM23, ADAM7, ADAMDEC1, ADAMTS13, ADAMTS4, ADAMTSL2, ADAMTSL4, ADAMTSL5, ADAT3, ADCY10, ADCY3, ADCY6, ADCY9,
ADCYAP1R1, ADD1, ADD3, ADGRA2, ADGRB3, ADGRE5, ADGRF2P, ADGRF4, ADGRG3, ADGRG4, ADGRL1, ADGRV1, ADRA1A, ADRA2C, ADRB1, AEBP1, AFF4, AFG3L2, AFM, AGAP2, AGAP3, AGBL5, AGER, AGPAT4, AHDC1,
AHNAK, AHNAK2, AIFM1, AIRE, AJAP1, AKAP11, AKAP13, AKAP7, AKAP8, AKNA, AKR1A1, AKR1B15, AKT1S1, ALAS1, ALDH1L2, ALDH4A1, ALDH8A1, ALG1, ALG10, ALG12, ALG9, ALKBH6, ALOX5, ALS2CL, AMDHD2,
AMHR2, AMN, AMPD3, AMPH, ANAPC1, ANAPC2, ANGEL2, ANGPT1, ANGPT2, ANKAR, ANKEF1, ANKLE2, ANKRD11, ANKRD18B, ANKRD26, ANKRD28, ANKRD33, ANKRD34A, ANKRD35, ANKRD36C, ANKRD54, ANKS1A, ANLN, ANO8, ANPEP,
ANTXR2, ANXA9, AOC3, AP1B1, AP1G2, AP1M1, AP1M2, AP2A1, APAF1, APC2, APCDD1, APEH, APLP2, APMAP, APOBEC3G, APOL1, ARAP3, AREL1, ARFGEF2, ARFGEF3, ARHGAP18, ARHGAP20, ARHGAP23, ARHGAP26, ARHGAP29,
ARHGAP35, ARHGAP39, ARHGAP45, ARHGAP9, ARHGEF10, ARHGEF11, ARHGEF16, ARHGEF19, ARHGEF2, ARHGEF3, ARID1A, ARID3B, ARID4A, ARID5B, ARIH2, ARL8B, ARMC2, ARMC7, ARMC9, ARMCX1, ARPC2, ARRDC1, ARSI, ARVCF, ASAH2,
ASAP1, ASAP2, ASB7, ASCC1, ASGR2, ASPHD2, ASPM, ASPSCR1, ASXL1, ATAD2, ATAD3A, ATAD5, ATAT1, ATF2, ATG14, ATG2B, ATG9B, ATN1, ATOSB, ATP13A2, ATP13A5, ATP2A1, ATP2A3, ATP2B4, ATP5F1B,
ATP6V0A4, ATP6V0B, ATP6V1B2, ATP6V1C1, ATP7B, ATP8A2, ATP8B4, ATRN, ATXN1, ATXN2L, ATXN7L1, AVPR1B, AXIN1, B3GNT2, B3GNT6, B4GALNT3, B4GALNT4, B4GALT3, BAHCC1, BAHD1, BAIAP3, BAP1, BATF3, BAZ1B, BBS1,
BBX, BCAN, BCAP31, BCAR3, BCL11B, BCL7B, BCL9L, BCLAF1, BCOR, BEAN1, BEST2, BICD1, BICD2, BICRA, BIRC2, BLTP3A, BMP4, BMP8B, BOD1L1, BRCA1, BRCA2, BRD1, BRD10, BRSK2, BSG,
BSN, BTBD1, BTBD10, BTD, C1QTNF8, C2, C6, C8A, CA11, CABIN1, CABP4, CACFD1, CACNA1B, CACNA1F, CACNA1H, CACNA1I, CACNA1S, CACNB2, CAD, CADM4, CADPS, CALCR, CALM3, CALML5, CALR,
CAMK1, CAMK2G, CAMK4, CAMSAP2, CAND2, CAPN10, CAPN13, CAPSL, CAPZB, CARMIL2, CARMIL3, CASC3, CASKIN1, CASKIN2, CASP10, CASP4, CASP5, CATSPER2, CATSPERG, CAVIN1, CBFA2T3, CBLC, CBS, CBX1, CBX4,
CCDC102A, CCDC125, CCDC136, CCDC137, CCDC141, CCDC149, CCDC15, CCDC158, CCDC33, CCDC34, CCDC39, CCDC40, CCDC66, CCDC78, CCDC87, CCDC88B, CCDC9, CCDC90B, CCDC97, CCKAR, CCKBR, CCNB3, CCNF, CCNI, CCSER1,
CCT8L2, CD180, CD248, CD300LB, CD37, CD4, CD7, CD74, CD80, CDAN1, CDC23, CDC25C, CDC37, CDC37L1, CDC42BPB, CDC42BPG, CDC45, CDC50B, CDCA3, CDH1, CDH15, CDH2, CDH23, CDH24, CDH26,
CDH6, CDHR1, CDHR5, CDK11B, CDK13, CDK9, CDKL2, CDKN1A, CDON, CEACAM16, CEACAM18, CEBPA, CEBPB, CECR2, CEL, CELF2, CELSR2, CELSR3, CEMIP2, CENPB, CENPT, CEP131, CEP152, CEP170B, CEP290,
CERT1, CES5A, CFAP45, CFAP65, CFAP70, CFAP92, CFB, CGNL1, CHAF1A, CHAF1B, CHD1, CHD4, CHD5, CHD6, CHD7, CHD8, CHD9, CHGA, CHID1, CHKA, CHMP3, CHPF2, CHRM1, CHRNA4, CHST15,
CIAO3, CIB1, CIB3, CIC, CIMIP2A, CIP2A, CKAP5, CLASRP, CLC, CLCA2, CLCN2, CLCN7, CLDND2, CLEC1A, CLEC7A, CLK2, CLN3, CLNK, CLRN2, CMPK2, CMTR2, CNNM4, CNOT6L, CNTLN, CNTN2,
CNTNAP1, CNTNAP3, CNTNAP4, CNTRL, COA6, COBLL1, COG4, COG5, COG8, COL10A1, COL13A1, COL16A1, COL18A1, COL1A1, COL22A1, COL25A1, COL6A2, COL6A3, COL6A6, COL7A1, COMP, COP1, COPG1, COPG2, COPS7B,
CORO1B, CORO6, COX6B2, CPA6, CPN1, CPN2, CPNE1, CPNE4, CPNE7, CPNE9, CPS1, CPSF1, CPT1A, CPT1C, CPXM1, CR2, CREB1, CREBBP, CRELD1, CRHR2, CRIM1, CRIP1, CRISP2, CRLF1, CROCC,
CSAD, CSGALNACT2, CSMD2, CSMD3, CSNK1D, CSPG4, CSPP1, CSRP3, CSTB, CSTF3, CTCF, CTH, CTNNA3, CTNND1, CTNND2, CTR9, CTSA, CTSZ, CTU2, CUBN, CUL7, CUX2, CWF19L1, CXADR, CXCR4,
CYB561, CYLC1, CYP1A1, CYP2B6, CYP2U1, CYP4A22, CYTH2, CYTH4, DAAM1, DACT2, DAGLA, DALRD3, DAPK1, DAZAP1, DBH, DCAF5, DCC, DCHS2, DCLK2, DCST2, DCTPP1, DCX, DDAH2, DDB1, DDB2,
DDN, DDRGK1, DDX12P, DDX28, DDX39B, DDX41, DDX55, DECR1, DEF8, DEFB112, DEGS1, DEGS2, DENND10, DENND4A, DENND4B, DENND6B, DEPDC1B, DERA, DGAT1, DGKH, DGKZ, DHX16, DHX36, DHX37, DHX58,
DHX8, DICER1, DIDO1, DIP2C, DIPK1B, DIS3L, DISP2, DKKL1, DLEC1, DLEU7, DLG1, DLG5, DLGAP1, DMAC2, DMBT1, DMTN, DMXL1, DNA2, DNAAF2, DNAH1, DNAH10, DNAH14, DNAH17, DNAH2, DNAH5,
DNAH7, DNAH9, DNAI2, DNAJA4, DNAJC11, DNAJC13, DNAJC18, DNHD1, DNM1, DNM2, DNMT3A, DNMT3L, DOCK11, DOCK3, DOCK5, DOCK6, DOCK9, DOK1, DOK4, DOK7, DOLPP1, DOP1B, DPEP3, DPF1, DPM3,
DPP10, DPP4, DPP6, DPP7, DPY19L3, DPYSL3, DRC1, DSCAM, DSCAML1, DST, DTHD1, DTNA, DTX3, DUOX1, DUS1L, DUSP16, DUSP22, DUSP5, DVL1, DYNC1H1, DYNC2I2, DZANK1, DZIP1, DZIP1L, E2F1,
E2F8, EDC3, EDC4, EDF1, EEA1, EEF1D, EEF2K, EFCAB3, EFEMP2, EFHC1, EFHC2, EFNB2, EGLN2, EHMT1, EHMT2, EID3, EIF2A, EIF2AK4, EIF2B2, EIF3F, EIF3K, EIF3L, EIF4B, EIF4ENIF1, EIF5B,
EIF6, ELMO3, ELMOD3, EMC3, EML5, EML6, EMX2, ENAM, ENDOU, ENG, ENO3, ENOPH1, ENOSF1, ENPP1, ENPP2, ENSA, ENTPD4, ENTREP3, EP300, EPB41, EPB42, EPHA1, EPHA2, EPN2, EPOR,
EPX, ERCC8, ERF, ERMP1, ERO1B, ERV3-1, ESCO1, ESPL1, ETFB, ETNPPL, ETV1, EVC, EVPL, EWSR1, EXD1, EXO1, EXOC2, EXOC3, EXOC3L1, EXOC6, EXOC7, EXTL3, EYS, F13B, F3,
FADS2, FAF2, FAIM2, FAM110B, FAM114A1, FAM117B, FAM124A, FAM131A, FAM135A, FAM13A, FAM149A, FAM151A, FAM171B, FAM180A, FAM180B, FAM182A, FAM186B, FAM193A, FAM20C, FAM3B, FAM47C, FAM47E, FAM53B, FAM78A, FANCD2,
FAR2, FARSA, FASN, FASTKD4, FAT1, FBH1, FBN1, FBN2, FBN3, FBRS, FBXL13, FBXL16, FBXL2, FBXL7, FBXL9P, FBXO33, FBXO45, FBXO9, FBXW7, FCAMR, FCER1G, FCGBP, FCGR2A, FCHO1, FCHSD2,
FCMR, FCN3, FCRL3, FCRL5, FDFT1, FDX2, FDXACB1, FERMT3, FFAR2, FGF23, FGFBP2, FGFR3, FGFR4, FGR, FHDC1, FHIP1B, FHL3, FHL5, FHOD1, FIP1L1, FKBP10, FKBP2, FKBP9, FLAD1, FLCN,
FLNA, FLYWCH1, FMNL1, FN1, FNDC1, FNDC3A, FNDC4, FOLR3, FOXB2, FOXE1, FOXL1, FOXL2, FOXQ1, FOXRED2, FPGS, FRAS1, FREM2, FRK, FRMD7, FRMPD4, FRS3, FRY, FSCB, FSCN1, FSD1,
FSD2, FTSJ3, FURIN, FUT4, FXYD3, FYB1, FYCO1, FZD5, G3BP2, GAB2, GABRG1, GADD45G, GALE, GANAB, GAPVD1, GARS1, GAS2L1, GAS6, GATA6, GBA1, GBA1LP, GBGT1, GBX1, GCC2, GCDH,
GCN1, GDAP1, GDF10, GDF15, GDF5, GDF5-AS1, GET4, GFM2, GFRA2, GFUS, GGCX, GGNBP2, GGPS1, GGT1, GH1, GHRH, GIGYF2, GIMAP8, GIPC3, GJB7, GJD4, GLDC, GLDN, GLE1, GLI3,
GLIS1, GLT8D2, GLUD1, GLYR1, GMDS, GMIP, GMPPB, GNB1L, GNE, GNMT, GNPDA1, GOLGA6C, GOLGA8IP, GOLGB1, GOLM1, GOLPH3, GP6, GPAA1, GPALPP1, GPATCH8, GPBAR1, GPCPD1, GPHN, GPR137, GPR156,
GPR35, GPR4, GPR50, GPR6, GPR62, GPR68, GPS1, GPT2, GPX2, GPX4, GPX6, GRAMD1A, GRAMD2B, GREB1, GRHL2, GRHL3, GRHPR, GRIA3, GRID2IP, GRIN1, GRIPAP1, GRK2, GRK4, GRM1, GRM3,
GRM6, GRPEL1, GRWD1, GSDME, GSE1, GSN, GSTK1, GSTP1, GTF2F2, GTF2H4, GTF2I, GTF2IRD1, GTF2IRD2B, GTF3A, GTF3C1, GTF3C2, GTSE1, GUK1, H1-3, H1-5, H1-8, H3C12, HABP2, HAP1, HAPLN1,
HARBI1, HAS1, HAUS4, HCFC1, HCLS1, HCN3, HDAC4, HDAC6, HDAC7, HDGF, HEATR5A, HECTD3, HECW1, HECW2, HEG1, HELZ, HELZ2, HEPH, HERC1, HERC2, HEXD, HEXIM1, HHATL, HHLA2, HIC1,
HIPK1, HIPK4, HIVEP1, HK3, HKDC1, HLA-C, HLA-DPB1, HLA-DQA2, HLA-E, HLA-F, HNF1B, HNRNPH2, HNRNPL, HNRNPM, HOGA1, HOXA4, HOXB1, HOXC4, HPR, HPSE, HRNR, HS3ST1, HSD17B4, HSF1, HSH2D,
HSPA2, HSPA4, HSPA5, HSPA6, HSPG2, HTR3A, HTT, HUNK, HUS1B, HUWE1, HVCN1, HYAL1, HYAL3, HYAL4, HYDIN, IBTK, ICAM4, ICAM5, IFFO1, IFI16, IFITM1, IFNAR1, IFNL3, IFT122, IFT140,
IFT172, IGDCC3, IGDCC4, IGF1, IGF2R, IGFBP2, IGLON5, IGSF3, IGSF8, IGSF9B, IKZF1, IKZF3, IL13RA1, IL13RA2, IL16, IL17RE, IL18RAP, IL1RAP, IL23A, IL2RA, IL4I1, IL6R, IMP3, INF2, ING1,
INHBE, INO80, INPP5A, INPP5E, INPP5F, INPPL1, INSIG1, INSRR, INTS6, INVS, IPO9, IQCC, IQGAP2, IQGAP3, IRAK1, IRF2BP2, IRF9, IRGC, IRS2, ISG20, ISG20L2, ISYNA1, ITGA11, ITGA7, ITGAD,
ITGAL, ITGB4, ITLN2, ITPKA, ITPR1, ITPRIP, IVL, IZUMO1, JAG2, JAK3, JARID2, JMJD6, JMJD8, JPH3, JUNB, KAAG1, KALRN, KANK2, KAT7, KATNIP, KBTBD2, KCNA7, KCNAB2, KCNB1, KCNH2,
KCNH7, KCNIP1, KCNJ11, KCNK7, KCNK9, KCNMA1, KCNQ2, KCNV1, KCTD12, KCTD13, KCTD3, KCTD7, KDM2A, KDM3A, KDM3B, KDM4B, KDM4D, KDM7A, KHDC1, KHDC1L, KHSRP, KIAA0825, KIAA1549, KIAA1586, KIAA1671,
KIAA2013, KIF1B, KIF6, KIF7, KIFBP, KIFC3, KLB, KLC3, KLF13, KLF16, KLHDC10, KLHDC7B, KLHDC9, KLHL1, KLHL10, KLHL18, KLHL21, KLHL22, KLHL27, KLHL29, KLHL38, KLHL5, KLRG2, KMT2D, KMT5B,
KNL1, KPNA6, KRIT1, KRT13, KRT32, KRT71, KRTAP10-12, KRTAP10-6, KRTAP5-9, KSR2, KYNU, L3MBTL2, LAIR1, LAMA1, LAMA2, LAMA3, LAMA4, LAMA5, LAMB2, LAMC2, LAMP3, LAMTOR2, LAPTM4B, LARP1B, LBP,
LDHB, LDLR, LENG8, LETM1, LGALS3BP, LGI4, LHX1, LHX2, LIFR, LIG3, LIMS1, LIMS2, LIN7A, LIPG, LLGL2, LMAN2, LMAN2L, LMBRD2, LMF2, LMO2, LMO7, LMOD1, LMOD3, LMTK1, LMTK2,
LNPEP, LOC81691, LONP1, LOXL2, LOXL3, LPCAT2, LPGAT1, LPIN3, LRFN3, LRIG2, LRP1B, LRP4, LRRC10, LRRC23, LRRC32, LRRC41, LRRC45, LRRC8A, LRRC8E, LRRK1, LRRK2, LRRN3, LRWD1, LTB, LTBP3,
LTBP4, LTBR, LTF, LUC7L3, LY6H, LYZL2, MACC1, MACF1, MACROH2A1, MAGEC2, MAGT1, MAMDC4, MAML1, MAML3, MAN1A2, MAN1B1, MAN2A2, MAN2B1, MAP10, MAP2K7, MAP3K1, MAP3K10, MAP3K11, MAP3K12, MAP3K2,
MAP3K3, MAP3K6, MAP3K9, MAP4, MAP4K2, MAP4K4, MAP6, MAP7, MAPDA, MAPK12, MAPK15, MAPK3, MAPK6, MAPK8IP1, MAPK8IP2, MAPK8IP3, MAPKBP1, MAPT, MARCHF2, MARK2, MAST1, MAST2, MAST3, MATCAP1, MATN2,
MAU2, MAX, MBD1, MBTD1, MBTPS1, MCC, MCCC1, MCCC2, MCF2, MCM2, MCM3, MCM3AP, MCM4, MCMBP, MCRS1, MCU, MDC1, MDN1, ME1, MEAK7, MED1, MED13L, MED15, MED16, MEF2C,
MEGF10, MEGF9, MELTF, MEN1, MEPCE, METTL25B, MFHAS1, MFN1, MFRP, MGAT5B, MGRN1, MIA2, MIB1, MIB2, MICAL1, MICAL3, MICALL1, MICB, MIDN, MIIP, MINK1, MIOX, MIR3654, MIS18BP1, MKI67,
MLC1, MLH1, MLH3, MLPH, MLST8, MMP15, MMP19, MMP25, MMS19, MNMIP1, MOB3A, MOCS3, MOGAT3, MOGS, MON1A, MON2, MORC2, MOV10L1, MPDZ, MPND, MPP1, MPV17L2, MPZ, MR1, MRI1,
MRM3, MROH1, MROH7, MRPL12, MRPL18, MRPL2, MRPL20, MRPL27, MRPL37, MRPL4, MRPL47, MRPS7, MS4A8, MSH6, MSI2, MST1R, MT1G, MTA1, MTERF1, MTF1, MTHFD1, MTHFD1L, MTMR1, MTMR10, MTMR11,
MTMR4, MTOR, MTTP, MUC12, MUC16, MUC17, MUC2, MUC3A, MUC3B, MUC4, MUCL3, MUM1, MUTYH, MXI1, MXRA5, MYBPC3, MYBPHL, MYCBPAP, MYCN, MYH14, MYH6, MYH7B, MYH9, MYLK3, MYO18A,
MYO19, MYO1C, MYO1E, MYO1F, MYO5A, MYO5B, MYO6, MYO7A, MYOM1, MYORG, MYOT, N4BP1, N4BP2, NAA25, NACA, NACC1, NAE1, NALCN, NAPRT, NAPSA, NARS1, NAT10, NAV2, NBEAL1, NBEAL2,
NBPF14, NCAM1, NCAPD3, NCAPG2, NCAPH2, NCKAP5, NCKAP5L, NCKIPSD, NCOA7, NCR3, NDC1, NDUFA10, NDUFB4, NDUFS8, NDUFV1, NEB, NECTIN2, NEIL2, NEK6, NELFB, NES, NEU1, NEU2, NEU4, NEURL1,
NEXMIF, NFASC, NFIB, NFIC, NFIX, NFKBIA, NFKBID, NFRKB, NHLRC3, NHSL1, NHSL3, NIBAN3, NICN1, NIN, NIPAL2, NIT2, NKPD1, NKRF, NLRC3, NLRC5, NLRP9, NOC2L, NOD1, NOL10, NOL11,
NOL6, NOL8, NOL9, NOLC1, NOMO1, NOS1AP, NOS2, NOS3, NOTCH1, NOTCH3, NOTCH4, NOTUM, NPAS1, NPDC1, NPEPPS, NPHS1, NPM3, NPR1, NPR3, NPY4R, NR1D1, NR2F2, NR2F6, NR3C1, NRDC,
NRP2, NRXN2, NSD1, NSUN2, NSUN5, NT5DC3, NTAN1, NTRK1, NUCB1, NUDT10, NUDT13, NUMB, NUMBL, NUP153, NUP160, NUP188, NUP214, NUP37, NUP42, NUP58, NVL, NWD1, NXF1, NXNL2, NXT2,
NYNRIN, OBSCN, OBSL1, OCEL1, ODAD4, OGDH, OGDHL, OGFOD1, OPLAH, OPN1SW, OR10AD1, OR13C4, OR13C8, OR1J1, OR1J4, OR1Q1, OR2C3, OR2L13, OR4L1, OR51B6, OR51D1, OR51E2, OR52A5, OR5H15, OR5J2,
OR5M9, OR6C75, OR8B12, OR8U3, OR9I1, ORAI2, ORC4, OS9, OSBP, OSBPL6, OTOA, OTOG, OTOP3, OTUD7B, OTX2, OVGP1, OXA1L, OXER1, P2RX1, P2RX3, P2RX4, P2RX7, P2RY11, P2RY13, P2RY2,
PABPC5, PACSIN3, PADI1, PADI4, PAK2, PAK4, PAK6, PALB2, PALS1, PAM16, PAMR1, PAN2, PAPLN, PAQR6, PARM1, PARP11, PARP4, PARVG, PAX4, PBRM1, PBXIP1, PCBP1, PCDH7, PCDHA13, PCDHA3,
PCDHB1, PCDHB15, PCDHB7, PCDHB8, PCDHGA1, PCDHGA10, PCDHGA7, PCDHGB3, PCLO, PCNX1, PCSK1, PCSK5, PCYOX1, PCYT1A, PCYT2, PDCD11, PDCL3, PDE1A, PDE3B, PDE4A, PDE4DIP, PDGFRB, PDHX, PDIA5, PDPR,
PDZD2, PEAK1, PEAR1, PECR, PENK, PER1, PER2, PEX16, PEX6, PFAS, PFKP, PGAP6, PGD, PGGHG, PGLYRP2, PGRMC2, PGS1, PHB2, PHC2, PHETA1, PHETA2, PHF12, PHF19, PHF2, PHF3,
PHKA2, PHKG1, PHLDB2, PHLPP1, PHRF1, PHYHIP, PI4KB, PIAS3, PICK1, PIEZO1, PIF1, PIGQ, PIGV, PIK3C2B, PIK3CA, PIK3CD, PIM3, PITPNC1, PITPNM1, PITPNM2, PIWIL1, PKD1, PKD1L1, PKD1L2, PKDREJ,
PKHD1, PKHD1L1, PKN1, PKN3, PKP1, PLA2G4E, PLAG1, PLAT, PLCB2, PLCD3, PLCD4, PLCG1, PLCH2, PLEC, PLEKHA2, PLEKHA5, PLEKHA6, PLEKHA8P1, PLEKHG2, PLEKHG4B, PLEKHG5, PLEKHH1, PLEKHH3, PLEKHM2, PLIN1,
PLIN3, PLK3, PLLP, PLPP4, PLTP, PLXDC1, PLXNA3, PLXNB2, PLXNB3, PLXNC1, PLXND1, PMF1, PML, PMPCB, PNISR, PNKP, PNLDC1, PNMA8B, PNPLA6, POC1A, POC1B, POGK, POLD4, POLDIP3, POLE,
POLE3, POLG, POLM, POLQ, POLR2A, POLR2E, POLR2J, POLR3D, POLR3E, POLRMT, POM121, POM121C, POTEA, PPAN, PPAN-P2RY11, PPFIA1, PPFIA3, PPFIBP2, PPIP5K2, PPM1J, PPP1R12A, PPP1R14B, PPP1R16B, PPP1R18, PPP1R3A,
PPP3CC, PPP6R2, PPRC1, PRAM1, PRAME, PRB1, PRCC, PRDM11, PRDM12, PRDM8, PRELID1, PRICKLE4, PRIMPOL, PRKAB1, PRKAG3, PRKCA, PRKCD, PRKCSH, PROC, PRODH2, PROM1, PRPF40A, PRPF40B, PRPF6, PRPF8,
PRR12, PRR22, PRR5L, PRRC1, PRRC2A, PRRC2B, PRRC2C, PRRG4, PRTN3, PRUNE2, PRX, PSAP, PSAT1, PSD, PSMC2, PSMC3IP, PSMD13, PSMD2, PSMD7, PSTPIP1, PTBP1, PTCD2, PTCH2, PTOV1, PTP4A2,
PTPN13, PTPN23, PTPRA, PTPRD, PTPRE, PTPRF, PTPRG, PTPRH, PTPRJ, PTPRR, PTRH1, PTTG1IP, PVRIG, PWP2, PXDNL, PYGM, QDPR, QKI, QPRT, QRICH2, QSOX2, RAB11FIP1, RAB11FIP5, RAB15, RAB35,
RAB36, RABEPK, RABL2B, RABL6, RAD23A, RALGDS, RANBP10, RAPGEF1, RAPGEF4, RAPH1, RASA1, RASA3, RASAL2, RASGRF1, RASGRP2, RASGRP4, RASIP1, RASSF9, RAVER1, RB1, RB1CC1, RBBP6, RBBP8, RBCK1, RBFOX1,
RBKS, RBM10, RBM12B, RBM15, RBM15B, RBM20, RBM22, RBM24, RBM27, RBM3, RBM5, RBMX, RC3H2, RCBTB2, RCCD1, RCN3, RDM1, REC8, RECQL4, RECQL5, REG1A, RELT, RENBP, REPIN1, RETSAT,
REV3L, REXO4, RFFL, RFXANK, RGL1, RGL3, RGR, RGS12, RGS2, RGS22, RGS3, RGS6, RHBDF1, RHBDF2, RHBG, RHOBTB2, RHOC, RHOT2, RHPN1, RHPN2, RIF1, RINL, RIPOR1, RNASE11, RNF10,
RNF111, RNF123, RNF130, RNF168, RNF19B, RNF207, RNF213, RNF216, RNF25, RNF31, RNF32, RNF5, RNMT, RO60, ROMO1, ROR2, ROS1, RP1L1, RP9, RPA2, RPAP1, RPF2, RPL10, RPL18, RPL18A,
RPL19, RPL22, RPL28, RPL4, RPN1, RPS11, RPS21, RPS6KA1, RPS6KB2, RPS8, RPTOR, RRAD, RREB1, RRP1, RRP7A, RRP8, RSF1, RSPH6A, RTEL1, RTF1, RTKN, RTL3, RTN2, RTN4, RUBCN,
RUFY2, RUFY4, RUNX1T1, RUSC1, RUSC2, RUVBL1, RXRA, RYR1, RYR2, S1PR2, SALL3, SALL4, SARDH, SAV1, SBF1, SBF2, SCAF4, SCAND3, SCAP, SCARA5, SCFD1, SCGB1D1, SCN2A, SCN2B, SCN4A,
SCO2, SCRIB, SCRT2, SCUBE1, SDAD1, SDF4, SEC14L4, SEC14L5, SEC16A, SEC16B, SEC24D, SEC61A2, SECISBP2, SECISBP2L, SELE, SELENOM, SELENOP, SELP, SEMA3F, SEMA4A, SEMA4B, SEMA4C, SEMA6B, SEMA6C, SEMA6D,
SEMA7A, SEPTIN14, SEPTIN5, SEPTIN7, SERF2, SERPINA9, SERPINB5, SERPINE2, SESTD1, SETD1A, SETD1B, SETD2, SETD4, SETD7, SETX, SEZ6L, SEZ6L2, SFI1, SFRP4, SGMS1, SGSH, SGSM3, SGTA, SH2D3C, SH3BP1,
SH3GLB2, SH3PXD2A, SH3TC2, SHANK3, SHARPIN, SHPRH, SIDT2, SIGLEC1, SIGLEC10, SIGLEC12, SIGLEC6, SIK3, SIN3B, SIPA1L3, SIRPA, SIRT5, SIX6, SKIC2, SLC11A1, SLC12A1, SLC12A7, SLC12A8, SLC15A3, SLC15A5, SLC16A3,
SLC16A4, SLC17A3, SLC1A1, SLC20A2, SLC22A1, SLC23A1, SLC24A5, SLC25A10, SLC25A17, SLC25A19, SLC26A10P, SLC26A7, SLC26A9, SLC27A1, SLC27A4, SLC29A1, SLC2A3, SLC34A3, SLC35A2, SLC35D1, SLC35E2A, SLC35E2B, SLC35G5, SLC38A10, SLC38A12,
SLC38A8, SLC39A1, SLC39A11, SLC39A13, SLC39A3, SLC39A4, SLC41A2, SLC44A2, SLC44A4, SLC45A4, SLC4A1, SLC4A11, SLC4A1AP, SLC4A8, SLC4A9, SLC52A2, SLC5A2, SLC6A11, SLC6A15, SLC6A17, SLC6A5, SLC7A9, SLC9A1, SLC9A9, SLC9C1,
SLCO1C1, SLCO5A1, SLITRK3, SLITRK4, SLURP1, SLX4, SMAD9, SMC1A, SMG5, SMPD3, SMTN, SMTNL1, SMYD4, SNAPC2, SNCAIP, SNED1, SNRNP200, SNRNP25, SNX19, SNX29P1, SNX29P2, SNX32, SNX33, SOCS3, SOCS7,
SOD2, SON, SORT1, SOX8, SP110, SP3, SPAG4, SPAG5, SPAM1, SPATA2, SPATA31D1, SPATA31D4, SPATA6, SPEF1, SPEF2, SPEN, SPG11, SPHK2, SPI1, SPIDR, SPINT3, SPMAP2, SPON2, SPPL2A, SPRR2G,
SPTAN1, SPTBN1, SPTBN2, SPTBN4, SPTBN5, SPTY2D1, SPZ1, SRCAP, SREBF1, SREK1, SRL, SRP19, SRRM2, SS18, SSC5D, SSH1, SSH3, SSR2, SSTR2, SSTR5, SSX1, SSX7, ST14, ST3GAL2, ST6GALNAC2,
ST7, STAB1, STAC2, STAG2, STAP2, STAR, STARD10, STARD3, STARD5, STARD9, STAT3, STAT5A, STAU1, STH, STIP1, STK11, STK24, STK32C, STK39, STOML2, STOX2, STRA6, STRN4, STX12, STX3,
SUCNR1, SUGP2, SULF2, SULT1A2, SULT6B1, SUN2, SUPT20H, SUPV3L1, SUSD1, SUSD2, SVOPL, SYBU, SYCE2, SYCP1, SYCP2, SYCP2L, SYK, SYNCRIP, SYNE1, SYNE2, SYNE3, SYNGAP1, SYNGR2, SYNGR3, SYNJ2,
SYNM, SYNRG, SYPL2, SYT12, SYT15, SYT9, SYTL1, TACC3, TADA2B, TADA3, TAF6, TAF6L, TAF9B, TANC1, TAOK2, TARS2, TAS1R1, TAS1R3, TBC1D10A, TBC1D10B, TBC1D17, TBC1D22B, TBC1D30, TBC1D5, TBC1D9,
TBC1D9B, TBCD, TBCK, TBKBP1, TBL2, TBX1, TBX19, TBX21, TCEA3, TCEAL3, TCEAL6, TCEANC2, TCERG1, TCF19, TCF3, TCN2, TCTN2, TDRD1, TDRD3, TECPR2, TECTA, TEDDM1, TEK, TEKT2, TENM1,
TEPSIN, TET3, TEX15, TEX2, TFAP2E, TFCP2, TFDP2, TFE3, TFF2, TFPI2, TFPT, TFRC, TGM2, TGS1, THAP4, THAP7, THBS3, THSD1, THUMPD1, TIA1, TIAM1, TIAM2, TIGD2, TIMELESS, TIMM10B,
TIMP3, TJP1, TJP3, TK2, TKT, TLCD3A, TLE2, TLE4, TLE5, TLK2, TLN1, TLNRD1, TLR10, TLR6, TLR8, TM2D2, TM4SF19, TM9SF1, TMC6, TMC8, TMED2, TMEM101, TMEM119, TMEM127, TMEM131,
TMEM143, TMEM145, TMEM168, TMEM178A, TMEM181, TMEM184A, TMEM187, TMEM205, TMEM212, TMEM229A, TMEM229B, TMEM242, TMEM255B, TMEM39A, TMEM41A, TMEM52, TMEM54, TMEM63B, TMEM67, TMEM79, TMEM82, TMEM87A, TMEM91, TMEM94, TMF1,
TMOD4, TMPRSS12, TMPRSS15, TMPRSS7, TMTC4, TMUB2, TNFRSF10B, TNFRSF11A, TNFRSF14, TNFRSF1A, TNFRSF4, TNFRSF6B, TNIP2, TNIP3, TNK2, TNNI3K, TNPO2, TNRC6C, TNXB, TOM1L1, TOMM40, TOMM70, TONSL, TP73, TPCN1,
TPCN2, TPI1, TPRG1L, TPRN, TPTE, TPTE2, TRABD, TRAF3, TRANK1, TRAPPC9, TRDMT1, TRERF1, TRIM11, TRIM15, TRIM23, TRIM28, TRIM36, TRIM49B, TRIM50, TRIM66, TRIM8, TRIOBP, TRIP10, TRIP4, TRIT1,
TRMT10C, TRMT61A, TRO, TRPC5, TRPM1, TRPM2, TRPM4, TRPS1, TRPV4, TRPV6, TRRAP, TSC2, TSC22D2, TSGA10IP, TSKS, TSLIG3A, TSPAN32, TSPAN4, TSPOAP1, TSSK3, TTC21A, TTC22, TTC28, TTC6, TTC7A,
TTC7B, TTC9B, TTF1, TTI1, TTLL3, TTN, TUBA3C, TUBAL3, TUBB3, TUBG1, TUBG2, TUBGCP2, TUBGCP3, TUBGCP5, TULP4, TUT1, TYRO3, TYW1, U2AF1, UBA7, UBAP2, UBAP2L, UBB, UBD, UBE2L3,
UBE2N, UBE2O, UBE2U, UBL7, UBN1, UBQLN4, UBR5, UBTF, UBXN11, UCKL1, UCP3, UFD1, UFL1, UGT2B11, UGT2B28, UGT2B4, UGT2B7, ULK1, UMODL1, UNC119B, UNC13C, UNC45B, UNK, UPF3A, UPK1A,
URGCP, UROS, USF1, USH1C, USH2A, USP19, USP20, USP21, USP24, USP32, USP35, USP36, USP4, USP49, USP54, UTS2, UTS2R, VAC14, VARS1, VARS2, VAV1, VCAN, VCL, VDR, VILL,
VKORC1, VNN1, VPS11, VPS13D, VPS16, VPS26A, VPS37A, VPS37B, VPS52, VSIG2, VWA3A, VWCE, VWDE, VWF, WARS2, WBP1, WBP4, WDFY4, WDR13, WDR18, WDR25, WDR3, WDR33, WDR38, WDR59,
WDR6, WDR62, WDR81, WDR86, WDR87, WDR90, WEE2, WHAMM, WIZ, WNK1, WNK2, WRN, XDH, XIRP1, XIRP2, XKR3, XKR4, XPO4, XPO7, XRCC1, XYLT2, YEATS2, YES1, YIF1A, YIF1B,
YIPF2, YPEL3, YTHDF2, YWHAZ, ZACN, ZBP1, ZBTB1, ZBTB20, ZBTB22, ZBTB3, ZBTB45, ZBTB7A, ZBTB8B, ZC2HC1C, ZC3H12C, ZC3H12D, ZC3H13, ZC3H14, ZC3H18, ZC3H3, ZC3H7B, ZCCHC2, ZER1, ZFAND1, ZFAT,
ZFP37, ZFP82, ZFYVE1, ZFYVE26, ZHX2, ZMIZ1, ZMIZ2, ZMYM6, ZNF133, ZNF136, ZNF142, ZNF143, ZNF16, ZNF165, ZNF174, ZNF175, ZNF185, ZNF205, ZNF239, ZNF252P, ZNF254, ZNF257, ZNF264, ZNF276, ZNF280C,
ZNF283, ZNF318, ZNF324, ZNF34, ZNF358, ZNF362, ZNF384, ZNF397, ZNF419, ZNF446, ZNF449, ZNF470, ZNF471, ZNF48, ZNF480, ZNF496, ZNF502, ZNF503, ZNF513, ZNF518B, ZNF526, ZNF532, ZNF551, ZNF556, ZNF563,
ZNF570, ZNF572, ZNF592, ZNF597, ZNF605, ZNF608, ZNF618, ZNF644, ZNF648, ZNF667, ZNF678, ZNF681, ZNF687, ZNF688, ZNF691, ZNF696, ZNF70, ZNF707, ZNF740, ZNF764, ZNF766, ZNF768, ZNF780B, ZNF788P, ZNF789,
ZNF793, ZNF812P, ZNF816, ZNF827, ZNF839, ZNF846, ZNF862, ZNF875, ZNF878, ZNFX1, ZP1, ZRSR2, ZSCAN18, ZSCAN22, ZSCAN32, ZSCAN5C, ZSWIM1, ZSWIM3, ZYG11A
